Organism: Danio rerio
Source: Gene Ontology annotations
Aspect: biological process
Evidence codes: IEA electronic annotation

Genes annotated directly (2):
- nipblb (NIPBL cohesin loading factor b): involved in, IEA
- nipbla (NIPBL cohesin loading factor a): involved in, IEA

GO term: chromatin looping
A chromatin organization process that starts with the loading of an extrusion motor (by an SMC family complex) onto the chromatin, followed by chromatin extrusion that stops at loop anchoring sites on the chromosome.
Identifier: GO:0140588
Synonyms: chromatin loop assembly; DNA loop extrusion
Parent terms: is a chromatin organization
